Organism: Nakaseomyces glabratus CBS 138
Source: Gene Ontology annotations
Aspect: molecular function
Evidence codes: ISM sequence model; ISO sequence orthology

Genes annotated directly (10):
- tE(UUC)7 (tRNA-Glu): enables, ISM PMID:9023104
- tE(UUC)9 (tRNA-Glu): enables, ISM PMID:9023104
- tE(UUC)4 (tRNA-Glu): enables, ISM PMID:9023104
- tE(UUC)2 (tRNA-Glu): enables, ISM PMID:9023104
- tE(UUC)10mt: enables, ISM PMID:9023104; ISO PMID:12527359
- tE(UUC)1 (tRNA-Glu): enables, ISM PMID:9023104
- tE(UUC)6 (tRNA-Glu): enables, ISM PMID:9023104
- tE(UUC)3 (tRNA-Glu): enables, ISM PMID:9023104
- tE(UUC)5 (tRNA-Glu): enables, ISM PMID:9023104
- tE(UUC)8 (tRNA-Glu): enables, ISM PMID:9023104

GO term: GAA codon-amino acid adaptor activity
A triplet codon-amino acid adaptor activity that recognizes a GAA codon.
Identifier: GO:0033459
Parent terms: is a triplet codon-amino acid adaptor activity
